Gene set: Positive Regulation of Membrane Invagination (GO:1905155)
Species: Homo sapiens
Database: Enrichr library GO Biological Process 2026
Set type: genes annotated to a Gene Ontology biological process
Resource: http://www.geneontology.org/

Genes (9):
ANO6, APPL2, C3, F2RL1, NCKAP1L, PLCG2, RAB31, STAP1, TREM2
